uracil phosphoribosyltransferase activity
Schizosaccharomyces pombe, Gene Ontology annotations

Catalysis of the reaction: diphosphate + UMP = 5-phospho-alpha-D-ribose 1-diphosphate + uracil.

Identifier: GO:0004845
Parent terms: is a pentosyltransferase activity
Aspect: molecular function
Evidence codes: IBA biological aspect of ancestor; IEA electronic annotation; ISO sequence orthology; ISS sequence or structural similarity; NAS non-traceable author statement

Genes annotated directly (4):
- urg2 (uracil phosphoribosyltransferase): enables, IEA; ISO; ISS
- urk1 (uridine kinase/uracil phosphoribosyltransferase): enables, NAS
- SPOM_SPAC1B3.01C (uracil phosphoribosyltransferase): enables, IEA; ISO
- uck2 (uracil phosphoribosyltransferase): enables, IEA; IBA
